Organism: Sus scrofa
Source: Gene Ontology annotations
Aspect: biological process
Evidence codes: IBA biological aspect of ancestor; IDA direct assay; IEA electronic annotation; IMP mutant phenotype

Genes annotated directly (4):
- ISG20 (interferon stimulated exonuclease gene 20): involved in, IBA; IEA
- MX1 (MX dynamin like GTPase 1): involved in, IMP PMID:24500530; IEA
- OAS1 (2'-5'-oligoadenylate synthetase 1): involved in, IDA in interaction with taxon 12104 PMID:20844035; IBA; IEA
- RNASEL (ribonuclease L): involved in, IBA; IEA

Genes annotated directly: involved in, IEA (19):
- BANF1 (barrier to autointegration nuclear assembly factor 1)
- IFNB1 (interferon beta 1)
- FAM111A (FAM111 trypsin like peptidase A)
- IFIT5 (interferon induced protein with tetratricopeptide repeats 5)
- ISG15 (ISG15 ubiquitin like modifier)
- MAVS (mitochondrial antiviral signaling protein)
- SHFL (shiftless antiviral inhibitor of ribosomal frameshifting)
- SRPK1 (SRSF protein kinase 1)
- N4BP1 (NEDD4 binding protein 1)
- SLPI (secretory leukocyte peptidase inhibitor)
- PLSCR1 (phospholipid scramblase 1)
- ZNFX1 (zinc finger NFX1-type containing 1)
- PROX1 (prospero homeobox 1)
- RSAD2 (radical S-adenosyl methionine domain containing 2)
- TNF (tumor necrosis factor)
- TRIM6 (tripartite motif containing 6)
- ILF3 (interleukin enhancer binding factor 3)
- IFIH1 (interferon induced with helicase C domain 1)
- ZC3HAV1 (zinc finger CCCH-type containing, antiviral 1)

Genes annotated directly: involved in, IBA (7):
OAS2, LOC102161418, A0A5G2QA15, LOC100626247, LOC100519082, OASL, IFITM1

Further genes annotated to more specific terms (4):
- AICDA (activation induced cytidine deaminase)
- A0A8D1IP51
- A0A287A3I4
- HMGA2 (high mobility group AT-hook 2)

GO term: negative regulation of viral genome replication
Any process that stops, prevents, or reduces the frequency, rate or extent of viral genome replication.
Identifier: GO:0045071
Synonyms: down regulation of viral genome replication; down-regulation of viral genome replication; downregulation of viral genome replication
Parent terms: is a regulation of viral genome replication; is a negative regulation of viral process
Regulates: negatively regulates viral genome replication
Child terms with annotated genes: negative regulation of single stranded viral RNA replication via double stranded DNA intermediate (4)
